Pegaptanib
Homo sapiens, DSigDB

Evidence: text mining of abstracts

Genes named with it (4):
- PLXNA2 (plexin A2): PMID 21896838, 19842076, 22773992, 22281826, 20703030
- PPARG (peroxisome proliferator activated receptor gamma): PMID 24728466, 22517121, 21472638, 24856361, 22510009, 21438852
- RHO (rhodopsin): PMID 22669848, 21966206, 20643396, 22281826, 21701525, 20507193
- VEGFA (vascular endothelial growth factor A): PMID 20616682, 24728466, 20472746, 20463795, 21529957, 19786957
